Gene list: xrcc5
Organism: Homo sapiens
Source: Harmonizome dataset GeneRIF Biological Term Annotations
Set type: biological term
Association: gene-biological term associations from literature-supported statements describing functions of genes
Measurement: association by literature curation
X-ray repair complementing defective repair in Chinese hamster cells 5 (double-strand-break rejoining). The protein encoded by this gene is the 80-kilodalton subunit of the Ku heterodimer protein which is also known as ATP-dependant DNA helicase II or DNA repair protein XRCC5. Ku is the DNA-binding component of the DNA-dependent protein kinase, and it functions together with the DNA ligase IV-XRCC4 complex in the repair of DNA double-strand break by non-homologous end joining and the completion of V(D)J recombination events. This gene functionally complements Chinese hamster xrs-6, a mutant defective in DNA double-strand break repair and in ability to undergo V(D)J recombination. A rare microsatellite polymorphism in this gene is associated with cancer in patients of varying radiosensitivity. [provided by RefSeq, Jul 2008] (NCBI Entrez Gene Database, 7520)

Genes (9):
BRCA1, BRCA2, FAM13A, TOP2A, TP53, XRCC3, XRCC4, XRCC5, XRCC6
